autosomal dominant osteopetrosis 1
Rattus norvegicus, Alliance of Genome Resources disease annotations

An osteopetrosis characterized by autosomal dominant inheritance of generalized osteosclerosis that is most pronounced in the cranial vault, absence of increased fractures and has material basis in heterozygous mutation in the LRP5 gene on chromosome 11q13.

Identifier: DOID:0110937
Synonyms: autosomal dominant osteopetrosis type 1; autosomal dominant osteopetrosis, type I; OPTA1
Parent terms: is a autosomal dominant disease; is a osteopetrosis
Evidence codes: IEA electronic annotation

Associated genes (1):
- Lrp5 (LDL receptor related protein 5): implicated via orthology, IEA based on LRP5 (Hsa)
